Organism: Homo sapiens
Source: Enrichr library Rummagene signatures
Set type: gene sets mined from supplementary tables of open-access papers
Resource: https://rummagene.com/

Labelled down (125):
ARMCX1, TTC8, MTARC2, ABCC9, SLC37A3, TNFRSF10A, ECI2, ACOX1, FYN, PTPN9, OSR2, IL15RA, LMO4, GLRX, UBE2L6, PTGER3, ZMYND8, PANK1, PAM, ARSB, MAN1A1, SEPSECS, CPE, BBOF1, HES1,
APOBEC3G, SLAMF8, EIF1B, PROCR, APBB3, CHMP5, DCTD, ADGRB2, ELF1, OR51E2, KCNE5, RNF146, ABHD14A, TNFRSF10B, AASS, CTSO, AHCYL1, HS6ST2, APOBEC3B, RAB8B, WDR45, GYG1, PIWIL4, STAT1, TSPAN8,
ADGRL3, PCDHB16, TBL2, SYNE1, NR4A3, LARP6, MCC, ZNF703, GNE, FAM110B, APOBEC3D, TMEM260, ZCCHC24, FUCA2, SCARA3, SLC2A10, ZFYVE16, NFIL3, DYNC1I1, KIFAP3, ZNF319, HBP1, RAB21, FN1, MAN2A1,
AP1S2, KLHL26, MDGA1, VSTM4, BMP1, EMX2, PARP10, ITSN1, TNFRSF10C, NBL1, COPS8, ISLR2, MICOS10-NBL1, TBC1D15, CASP9, ZHX2, ENTPD3, DYRK2, FKBP1A, TSPAN3, APOBEC3H, TWSG1, ASAP2, GUSB, SHOX2,
FKBP1C, BORCS7, MPPE1, IDH1, PCBD1, RORA, NMI, HPS3, MCL1, PRICKLE1, SLC7A2, TTC39B, TNFRSF10D, MSL3, FSTL1, APOBEC3F, NEU4, MDK, RSRC1, TRERF1, TRIM47, NEXMIF, SLC30A1, NOVA1, RRM2B

Set: PMC3307061-onc2011301x21.xls-gene sets-Lim MaSC-enriched Vs Stromal Down
Study: PMC3307061
